# Macacine alphaherpesvirus 1 deoxyuridine triphosphatase (gene: UL50)

Organism: Homo sapiens
Source: Enrichr library Virus-Host PPI P-HIPSTer 2020
Set type: human proteins that interact, or are predicted to interact, with a virus or viral protein
Resource: http://phipster.org/

Genes (40):
- GSK3B (glycogen synthase kinase 3 beta)
- B2M (beta-2-microglobulin)
- RAD23B (RAD23 nucleotide excision repair protein B)
- ESR1 (estrogen receptor 1)
- VCAM1 (vascular cell adhesion molecule 1)
- UBD (ubiquitin like modifier D)
- KIR3DS1 (killer cell immunoglobulin like receptor, three Ig domains and short cytoplasmic tail 1)
- CDK2 (cyclin dependent kinase 2)
- ARRB2 (arrestin beta 2)
- GRB2 (growth factor receptor bound protein 2)
- DUT (deoxyuridine triphosphatase)
- BAG3 (BAG cochaperone 3)
- CTNNB1 (catenin beta 1)
- ARHGEF4 (Rho guanine nucleotide exchange factor 4)
- SUMO1 (small ubiquitin like modifier 1)
- EGFR (epidermal growth factor receptor)
- EP300 (EP300 lysine acetyltransferase)
- ITGA4 (integrin subunit alpha 4)
- CD8A (CD8 subunit alpha)
- STAT1 (signal transducer and activator of transcription 1)
- LILRB1 (leukocyte immunoglobulin like receptor B1)
- ELAVL1 (ELAV like RNA binding protein 1)
- CSNK2A1 (casein kinase 2 alpha 1)
- TTN (titin)
- SMAD3 (SMAD family member 3)
- LILRB2 (leukocyte immunoglobulin like receptor B2)
- ATM (ATM serine/threonine kinase)
- UBC (ubiquitin C)
- ERVK-9 (endogenous retrovirus group K member 9)
- SUMO2 (small ubiquitin like modifier 2)
- STAT3 (signal transducer and activator of transcription 3)
- SRC (SRC proto-oncogene, non-receptor tyrosine kinase)
- FN1 (fibronectin 1)
- TP53 (tumor protein p53)
- TRIB3 (tribbles pseudokinase 3)
- NPM1 (nucleophosmin 1)
- SQSTM1 (sequestosome 1)
- BRCA1 (BRCA1 DNA repair associated)
- APP (amyloid beta precursor protein)
- VARS1 (valyl-tRNA synthetase 1)
